Transcription factor: THAP11 (THAP domain containing 11)
Species: Homo sapiens
Database: ChEA3, ARCHS4 co-expression library
Content: the 300 genes whose expression follows the factor's most closely across public RNA-seq samples

Co-expressed genes (300):
OAZ1, UBL4A, PPP1CA, PPP4C, SNRPB, LDLRAP1, MAX, CCND3, RPL29, GRAP2, RGS10, PTCRA, DDX11L9, MEPCE, MFNG, TREML1, GIMAP1-GIMAP5, LY6G6F, DDX11L2, SCGB1C2, TAGLN2, RPS5, RALY, GRK6, C1QBP,
S1PR4, PRELID1, MRPS34, TUBA8, CXCR2P1, AQP10, H3C10, E2F1, RPA1, MAF1, PPBPP2, NT5M, ARPC1B, FERMT3, CMTM5, PCBP1, RPL18, DDX11L10, MAP3K7CL, RPS2P5, LAMTOR1, RAB37, NAT8B, GP9, MMD,
RGS18, RASGRP2, LYPLA2, CSK, PHB2, CABP5, STUB1, MRPL12, LIMD2, TMEM140, H2AC6, POLR2E, RUFY1, NCK2, SRM, SCGB1C1, GIMAP4, ACRBP, RNF126, MIR1199, R3HDM4, ADRM1, WIPF1, PF4V1, RSU1,
MRPL11, RBM42, GSTA6P, TUBB1, TWF2, ALOX12, EIF3G, PFN1, AURKAIP1, CAVIN2, CD247, IMP3, CDC34, CFAP161, DDX11L1, HEXIM2, RNF167, CYBA, ABHD17A, SMIM5, RAB4A, ARHGAP45, UBAC2, RPS2, GPSM3,
AIP, RBM38, GPR55, TSPAN33, RASA3, TPT1, RAC2, JTB, MCM5, SSNA1, RPL8, SRSF9, CLEC1B, ARF1, GRWD1, BORCS6, PTGES2, LMAN2, GET3, SLC25A6, INKA1, HDAC1, GIMAP6, GP1BA, NELFB,
HNRNPF, SLBP, H2AX, ZNF185, CD7, PTPN18, TACC3, TRIM28, TMEM204, PPBP, CHTF8, LGALS12, SELP, DAPP1, MYBL2, HDHD5, PTGS1, UNG, RPSA, PTP4A2P2, PBXIP1, NT5C3A, CDIPT, EEF1G, CNPY3,
FADD, NR1H2, GTF3A, NOP53, MARCHF2, BRMS1, FAM89B, SPX, PTPRCAP, SUPT4H1, SMOX, PYCR2, FRAT2, CCDC86, RPS19BP1, STK40, POP7, MAZ, TRAPPC1, WDR18, KIF28P, P2RY10, PPP6R1, NDUFAF3, THOC3,
OST4, PRMT1, RPS10, LAT, ARF5, LIMS1, EGLN2, ITGA2B, EEF1D, PYGO2, IFRD2, GMPR, GP6, MOB2, HLA-A, RPLP0, PSMA7, CTDNEP1, CDKN2D, ETFA, ICAM3, ZNF524, FLOT2, SNN, RAB32,
GP1BB, NOB1, EIF2AK1, PHB1, DOK2, MEN1, SHKBP1, RRM2P3, RPL10, TGFB1, MRPL28, BEND2, FEN1, PGRMC1, MRPS26, PF4, WRNIP1, SCFD2, MED16, CAPZB, SZRD1, BMP6, SNAP23, DDX11L16, SLC10A3,
FCMR, ENKUR, NFE2, HLA-E, IMPDH1, DAXX, ARMC6, CETP, HLA-B, MZT2B, PIM2, CORO1A, IL16, NCOA4, DIPK1B, ARAF, SHISA5, UNC13D, GFI1B, TBC1D10C, P2RX1, TUFM, CCT3, SMARCB1, APRT,
MRPS2, MFAP3L, IKBKG, APH1A, GGTA1P, AAMP, NOSIP, GPX4, PLAAT1, SLC35D2, ORAI1, OR2W3, AGBL5, ARL6IP4, FBXW5, FRMD3, SF3B4, SUN2, ECSIT, RAB1B, COX5A, PRKAR2B, AHCY, BCAP31, MRPL37,
GRK2, CTSA, DTYMK, CHCHD2, COMMD7, UXS1, RASAL3, KLHDC3, WDR1, CCT7, SPDYC, LYL1, TADA3, HSD17B10, COPE, PRR7, TMEM203, SNX17, IRF2BP1, PRUNE1, FAM110A, CARD19, MLH3, PDLIM1, TMEM102
